Set: antigen processing and presentation
Species: Homo sapiens
Database: Harmonizome dataset GO Biological Process Annotations 2015
Description: The process in which an antigen-presenting cell expresses antigen (peptide or lipid) on its cell surface in association with an MHC protein complex. (Gene Ontology, GO_0019882)
Link: http://amigo.geneontology.org/amigo/term/GO:0019882
Set type: biological process

Genes (217):
KLC2 DYNLL2 PSMD3 PSMD4 CD1A HLA-DRB1 SEC24C AP1M1 PSMB5 PSMA4 HLA-DQB1 KIF3A HLA-DMB PSMC4 PSMB2 DYNC1I2 PSMB6 PSMB3 CD1B NCF1 CTSS PSMB8 RAET1L CLTC IFI30
AP1G1 PSMC3 TAPBP PSMD11 SEC24B OSBPL1A RELB CYBA RACGAP1 ERAP1 DCTN5 DYNC1H1 RAB35 HLA-DRB4 RAB33A PSME4 PSMC6 FCGR1BP PSMF1 PSMD9 PSMA5 CD74 PSME3 MARCHF1 PSMB9
AP1S3 RAB10 DYNC1I1 CD1C AZGP1 KIF11 HLA-DRB3 CTSE LNPEP FCGRT RFTN1 PSMD2 CALR KIF3B ACTR1B AP3B1 AP1S2 AP1S1 ULBP2 SAR1B HLA-DOB UBE2A PSMB11 ITGAV ITGB5
PSMB7 KIF4A PSMB4 CYBB ABCB5 PSME1 CD8A PSMA6 PSMD13 CTSF CTSL PSMB10 HLA-DQA2 RAET1E KIF2A FCGR1A B2M RAB7A PSMD14 KIF2C ERAP2 PSMC1 KIF3C SEC24D AP2A2
CENPE KIF18A HLA-DPA1 NCF2 ARF1 SEC13 HLA-F UBC RILP TAP1 MR1 KIF26A AP1B1 MICA DYNC2H1 PSMA3 HLA-E PSMD8 HLA-DRB5 SEC24A CLEC4M PSMD10 TRAF6 CLTA DYNLL1
SH3GL2 PSMD5 DYNC1LI2 RAB8B MICB PSMC5 CD209 CTSV PDIA3 FCER1G BLMH UBA52 PSMA7 PSMD1 ULBP1 PSMA8 MARCHF8 CTSD ACE PROCR UNC93B1 PSME2 UBB DYNC2LI1 SEC23A
DCTN3 RAB27A AP2M1 AP2S1 DCTN6 PSMA1 HLA-DOA KIFAP3 HFE AP2B1 AP1M2 PSMA2 SEC61A1 RAET1G RAB3B HLA-DPB1 RPS27A ABCB9 RAB5B HLA-G PSMB1 PSMD6 HLA-DQB2 DNM2 KIF2B
CD1D DCTN4 DCTN2 ULBP3 CTSH KIF22 RAB32 TPP2 SEC31A ICAM1 AP2A1 RAB3C SEC61A2 NCF4 SPTBN2 PSMD12 SLC11A1 KLC1 PSMC2 SEC61B CD36 DCTN1 RAB34 CD1E NPEPPS
KIF4B KIF23 TAP2 LGMN PSMD7 ACTR1A KIF5A AP3D1 IFNG CANX SEC61G RAB4A CD207 RAB6A HLA-DRA BCAP31 KIF15
